# ZNF311 (zinc finger protein 311)

Organism: Homo sapiens
Source: ChEA3 tissue library, muscle
Content: genes co-expressed with the factor in samples of this tissue

Co-expressed genes (300):
BTN2A3P, BBS12, ACTRT3, GPX8, RAP1GDS1, DNAJC14, TRAM1L1, ANXA5, OSTF1, ARB2A, SMIM15, CCDC89, ZNF474, AP3B1, ADAM9, SPTLC1, HDX, AC084219.2, PABPC5, SNX7, TBL2, CTD-3092A11.1, TWF1, EXOC1, SERINC3,
ATL1, SLFN12, CHIC2, BBS7, IFT80, LDAH, RECQL, EPS8, STX2, ARFIP1, DSEL, PIGV, RAB8A, COPB2, UNC50, ADAM10, SACM1L, COPB1, GTF2E2, C8orf88, CD63, GOLGA5, PLRG1, TMEM50A, ADAM17,
VPS4B, CAPZA1, TCP11L1, PDCL, ARFGAP3, ARL13B, BCL10, C10orf55, CD109, BNIP3L, NECAP2, CDC42, ARPC3, P4HA2, GLT8D1, ANXA2P2, CLTA, TIGD6, FAF2, RAB34, CANX, STT3A, FUCA2, FAS, TCEAL8,
IFT57, C14orf119, ADSS2, CALU, SLC39A9, HTR7P1, IKBKE, EVC2, SOAT1, TRMT10A, RDH11, PAPSS1, TMED2, GMPR2, ELMOD2, PLPP6, MANEA, AC098614.2, TRIQK, APTX, DHRSX, PIGK, VANGL1, APH1B, SNX6,
RARS1, NEMP2, RBM45, ANO10, TPM4, ZSCAN23, RP11-686D22.7, RP2, PSMD5, PARP4, ANXA1, PIP4K2A, XRN2, FKBP9, VPS41, TSPAN5, FAP, TBC1D19, DYNC1I2, ARPC5, NUDT18, BZW1P2, CAV2, TMX3, PGD,
TMX1, PI4K2B, ZNF582, FAM114A1, ITGB1, FAM32A, GNB4, RP11-366M4.11, TCEAL3, COPG1, TWIST1, PWP1, HYLS1, FAM111A, CAPSL, M6PR, TM9SF3, RP11-474G23.1, ZNF222, C9, SLC25A32, LHFPL2, EVC, MGAT2, TNPO1,
IKBIP, IRAK4, ZNF300, MAN2A1, VIM, DOK1, POP1, MINPP1, ADAMTS6, SARDH, TEX22, CMTM6, SLC25A24, RCN1, FBXO8, B9D1, CRK, SAR1A, AC009237.8, UGDH, TMSB10, DNAAF11, YAP1P1, GDI2, SPATA31H1,
ETAA1, AK5, YES1, VCF1, ZNF730, ACTR3, CNN3, PAFAH1B2, GALNT7, ANKRA2, ZDHHC20, PDGFC, MYO1E, SLC9D1, ZMPSTE24, SMS, ARMC9, CAAP1, FYN, LIPA, SLC35B3, SMOX, EXTL2, DPY19L1, SSR3,
TMOD3, SS18, RP11-729L2.2, RP11-686D22.3, PHTF1, ASAP2, DCTD, TM2D2, RARS2, GNAI3, ZNF229, HIF1A, GNG12, ACAP2, RAB22A, PSD3, YIPF5, GNS, ATP11C, WDR35, GOLPH3, NEK11, STK16, FAM3C2P, BBS10,
TMCO1, THG1L, CAPN2, FBN1, RPN2, RAB31, RBPJ, DNAJB11, PDCD4, DNAI3, CFAP97, SCGN, CORO1C, RFX8, PSEN1, RALGPS2, RAB1A, TMEM267, C8orf44-SGK3, JRKL, UBLCP1, GCNT1, TARS1, S100A6, LRRC27,
RRAS2, KYAT3, BTN2A2, ACSL3, TMTC3, TMED7, STC2, PRKAA1, RPE, DOLK, TGFBI, RAB8B, SRRM5, MOB1A, MTMR2, MFAP1, TMEM181, XPNPEP1, B3GNT9, SOCS4, LMAN1, SEC22C, CLIC1, GORAB, HEXB,
SRBD1, DYRK3, EDEM2, TMEM263, GOPC, APMAP, BTBD8, RP11-548K23.11, CEP120, AC093616.4, LAMB1, CSNK1G3, ZUP1, NUDT5, IQGAP1, TMEM248, CTTN, SLC39A6, KIAA1586, FZD6, HPS3, CTSZ, NECTIN3, GPR176, ATP6V1A
